Organism: Homo sapiens
Source: miEAA, NPInter mature

microRNAs (13):
hsa-miR-544a, hsa-miR-513c-5p, hsa-miR-548p, hsa-miR-2276-3p, hsa-miR-149-3p, hsa-miR-193b-3p, hsa-miR-548s, hsa-miR-16-1-3p, hsa-miR-4328, hsa-miR-125b-5p, hsa-miR-513a-3p, hsa-miR-545-3p, hsa-miR-335-3p

microRNA set: NSUN2
